Organism: Homo sapiens
Source: Enrichr library Rummagene signatures
Set type: gene sets mined from supplementary tables of open-access papers
Resource: https://rummagene.com/

Labelled down (59):
- HEATR5B (HEAT repeat containing 5B)
- PNLDC1 (PARN like ribonuclease domain containing exonuclease 1)
- RAB6A (RAB6A, member RAS oncogene family)
- GPD1L (glycerol-3-phosphate dehydrogenase 1 like)
- SPOPL (speckle type BTB/POZ protein like)
- ZNF407 (zinc finger protein 407)
- KCTD12 (potassium channel tetramerization domain containing 12)
- STT3B (STT3 oligosaccharyltransferase complex catalytic subunit B)
- GBP5 (guanylate binding protein 5)
- NOTCH2 (notch receptor 2)
- CEMIP2 (cell migration inducing hyaluronidase 2)
- KRAS (KRas proto-oncogene, GTPase)
- RAB6D (RAB6D, member RAS oncogene family)
- SLC7A6 (solute carrier family 7 member 6)
- MID1 (midline 1)
- PLRG1 (pleiotropic regulator 1)
- REST (RE1 silencing transcription factor)
- SNTA1 (syntrophin alpha 1)
- RPE65 (retinoid isomerohydrolase RPE65)
- MB21D2 (Mab-21 domain containing 2)
- MMD (monocyte to macrophage differentiation associated)
- TRIT1 (tRNA isopentenyltransferase 1)
- MGA (MAX dimerization protein MGA)
- HSD17B11 (hydroxysteroid 17-beta dehydrogenase 11)
- VMA22 (vacuolar ATPase assembly factor VMA22)
- ABCC5 (ATP binding cassette subfamily C member 5)
- NUP58 (nucleoporin 58)
- SEC22C (SEC22 homolog C, vesicle trafficking protein)
- PGRMC2 (progesterone receptor membrane component 2)
- ACOT12 (acyl-CoA thioesterase 12)
- PDRG1 (p53 and DNA damage regulated 1)
- RAB6C (RAB6C, member RAS oncogene family)
- PRRC2C (proline rich coiled-coil 2C)
- ATF2 (activating transcription factor 2)
- DDX18 (DEAD-box helicase 18)
- TPM2 (tropomyosin 2)
- NCOA5 (nuclear receptor coactivator 5)
- SCIN (scinderin)
- PIK3CB (phosphatidylinositol-4,5-bisphosphate 3-kinase catalytic subunit beta)
- TMED2 (transmembrane p24 trafficking protein 2)
- TEX11 (testis expressed 11)
- ATAD1 (ATPase family AAA domain containing 1)
- CDKN2AIP (CDKN2A interacting protein)
- SLF2 (SMC5/6 complex localization factor 2)
- CUL4B (cullin 4B)
- FUCA1 (alpha-L-fucosidase 1)
- TATDN2 (TatD DNase domain containing 2)
- SALL4 (spalt like transcription factor 4)
- SLC30A9 (solute carrier family 30 member 9)
- MED13L (mediator complex subunit 13L)
- KAT2B (lysine acetyltransferase 2B)
- TMEM184C (transmembrane protein 184C)
- CHN1 (chimerin 1)
- PARG (poly(ADP-ribose) glycohydrolase)
- RNF2 (ring finger protein 2)
- P2RY13 (purinergic receptor P2Y13)
- FOXI3 (forkhead box I3)
- TARDBP (TAR DNA binding protein)
- SLC28A2 (solute carrier family 28 member 2)

Set: PMC4162962-12864 2014 6433 MOESM10 ESM.xls-Down-Regulated-Unnamed 1
Study: PMC4162962
